Organism: Saccharomyces cerevisiae S288C
Source: Saccharomyces Genome Database phenotype annotations

Genes whose perturbation gives this phenotype (2):
- FBP1 (fructose 1,6-bisphosphate 1-phosphatase): null, classical genetics, increased tolerance to treatment with 85 mM levulinic acid compared to wt using spot assays PMID:38708451
- ZNF1 (DNA-binding domain containing protein): overexpression, classical genetics, increased growth relative to wt in liquid media containing 85 mM levulinic acid, and CFU-based survi PMID:38708451

Phenotype: resistance to chemicals: increased (4-oxopentanoic acid)
Parent terms: is a resistance to chemicals: increased
